Organism: Caenorhabditis elegans
Source: WormEnrichr library GO Biological Process 2018
Set type: genes annotated to a Gene Ontology biological process

Genes (13):
tag-138 wsp-1 wve-1 chc-1 cdc-42 toca-1 gex-2 Y18D10A.22 hipr-1 abi-1 Y57G11C.22 toca-2 gex-3

Set: positive regulation of receptor-mediated endocytosis (GO:0048260)
